Organism: Sus scrofa
Source: Gene Ontology annotations
Aspect: biological process
Evidence codes: IEA electronic annotation

Genes annotated directly (1):
- ARX (aristaless related homeobox): involved in, IEA

Further genes annotated to more specific terms (1):
- RFX6 (regulatory factor X6)

GO term: intestinal type D enteroendocrine cell differentiation
The process in which relatively unspecialized cells acquire specialized structural and/or functional features of an intestinal type D enteroendocrine cell. Intestinal type D enteroendocrine cells are found in the gastrointestinal tract and in the pancreas and secrete somatostatin.
Identifier: GO:7770025
Parent terms: is a enteroendocrine cell differentiation; is a neuroendocrine cell differentiation
Child terms with annotated genes: pancreatic D cell differentiation (1)
